Mesenchymal cells, Bladder
Mus musculus, singleCellBase

Papers: Single-cell transcriptomics of 20 Mouse organs creates a Tabula Muris
Tissue: Bladder

Markers, PMID 30283141 (3):
Ca3, Dcn, Scara5
